# eukaryotic translation initiation factor 2 complex

Organism: Xenopus laevis
Source: Gene Ontology annotations
Aspect: cellular component
Evidence codes: ISS sequence or structural similarity

Complex of three heterogeneous polypeptide chains, that form a ternary complex with initiator methionyl-tRNA and GTP. This ternary complex binds to free 40S subunit, which subsequently binds the 5' end of mRNA.

Genes annotated directly (1):
- eif2s1.S (eukaryotic translation initiation factor 2 subunit alpha S homeolog): part of, ISS; ISS PMID:31836389

Identifier: GO:0005850
Synonyms: eIF-2; eIF2
Parent terms: is a protein-containing complex; part of cytoplasm
